Organism: Homo sapiens
Source: miEAA, GO Annotations indirect mature

microRNAs (536):
hsa-let-7a-5p, hsa-let-7b-5p, hsa-let-7c-5p, hsa-let-7d-5p, hsa-let-7e-5p, hsa-let-7f-5p, hsa-let-7g-5p, hsa-let-7i-5p, hsa-miR-1-3p, hsa-miR-100-5p, hsa-miR-106a-5p, hsa-miR-106b-5p, hsa-miR-1182, hsa-miR-1185-5p, hsa-miR-1199-5p, hsa-miR-1200, hsa-miR-1202, hsa-miR-1205, hsa-miR-1207-5p, hsa-miR-1226-5p, hsa-miR-1228-3p, hsa-miR-1233-3p, hsa-miR-1234-3p, hsa-miR-124-3p, hsa-miR-1249-5p,
hsa-miR-1255a, hsa-miR-1255b-5p, hsa-miR-125a-3p, hsa-miR-126-5p, hsa-miR-1270, hsa-miR-1271-3p, hsa-miR-1273h-5p, hsa-miR-1277-5p, hsa-miR-129-1-3p, hsa-miR-129-2-3p, hsa-miR-1293, hsa-miR-1294, hsa-miR-1301-3p, hsa-miR-1303, hsa-miR-1304-3p, hsa-miR-130a-3p, hsa-miR-130b-3p, hsa-miR-134-5p, hsa-miR-137-3p, hsa-miR-139-3p, hsa-miR-139-5p, hsa-miR-144-3p, hsa-miR-146b-3p, hsa-miR-1470, hsa-miR-148a-3p,
hsa-miR-148b-3p, hsa-miR-149-3p, hsa-miR-149-5p, hsa-miR-150-5p, hsa-miR-151a-5p, hsa-miR-152-3p, hsa-miR-155-5p, hsa-miR-16-1-3p, hsa-miR-16-5p, hsa-miR-17-5p, hsa-miR-181a-5p, hsa-miR-185-5p, hsa-miR-186-3p, hsa-miR-186-5p, hsa-miR-188-3p, hsa-miR-18a-5p, hsa-miR-18b-5p, hsa-miR-190a-3p, hsa-miR-191-5p, hsa-miR-1910-3p, hsa-miR-192-5p, hsa-miR-193b-3p, hsa-miR-193b-5p, hsa-miR-194-5p, hsa-miR-196a-5p,
hsa-miR-196b-5p, hsa-miR-197-3p, hsa-miR-1976, hsa-miR-19a-3p, hsa-miR-19b-3p, hsa-miR-202-3p, hsa-miR-205-3p, hsa-miR-2053, hsa-miR-20a-5p, hsa-miR-20b-5p, hsa-miR-2113, hsa-miR-2116-3p, hsa-miR-214-5p, hsa-miR-215-5p, hsa-miR-218-2-3p, hsa-miR-218-5p, hsa-miR-223-5p, hsa-miR-224-5p, hsa-miR-2276-5p, hsa-miR-2277-3p, hsa-miR-2392, hsa-miR-2681-5p, hsa-miR-2682-5p, hsa-miR-26a-5p, hsa-miR-26b-5p,
hsa-miR-27a-3p, hsa-miR-27b-3p, hsa-miR-296-3p, hsa-miR-298, hsa-miR-299-5p, hsa-miR-300, hsa-miR-301a-3p, hsa-miR-301a-5p, hsa-miR-301b-3p, hsa-miR-301b-5p, hsa-miR-302a-3p, hsa-miR-302a-5p, hsa-miR-302b-3p, hsa-miR-302c-3p, hsa-miR-302d-3p, hsa-miR-302e, hsa-miR-30a-3p, hsa-miR-30a-5p, hsa-miR-30b-3p, hsa-miR-30b-5p, hsa-miR-30c-1-3p, hsa-miR-30c-2-3p, hsa-miR-30c-5p, hsa-miR-30d-3p, hsa-miR-30d-5p,
hsa-miR-30e-3p, hsa-miR-30e-5p, hsa-miR-3116, hsa-miR-3118, hsa-miR-3122, hsa-miR-3123, hsa-miR-3128, hsa-miR-3135a, hsa-miR-3136-5p, hsa-miR-3147, hsa-miR-3149, hsa-miR-3150a-3p, hsa-miR-3152-3p, hsa-miR-3160-3p, hsa-miR-3165, hsa-miR-3175, hsa-miR-3183, hsa-miR-3187-3p, hsa-miR-3190-5p, hsa-miR-3192-5p, hsa-miR-3194-3p, hsa-miR-3200-3p, hsa-miR-323a-5p, hsa-miR-329-3p, hsa-miR-330-5p,
hsa-miR-331-3p, hsa-miR-335-5p, hsa-miR-339-5p, hsa-miR-340-5p, hsa-miR-34a-3p, hsa-miR-34b-5p, hsa-miR-3605-5p, hsa-miR-3606-3p, hsa-miR-3609, hsa-miR-3613-3p, hsa-miR-3614-5p, hsa-miR-3616-3p, hsa-miR-3616-5p, hsa-miR-3617-5p, hsa-miR-3618, hsa-miR-362-3p, hsa-miR-3658, hsa-miR-3659, hsa-miR-365a-5p, hsa-miR-365b-5p, hsa-miR-3660, hsa-miR-3663-5p, hsa-miR-3665, hsa-miR-3666, hsa-miR-3672,
hsa-miR-3679-5p, hsa-miR-3686, hsa-miR-3689a-3p, hsa-miR-3689b-3p, hsa-miR-3689c, hsa-miR-3689d, hsa-miR-369-3p, hsa-miR-3691-3p, hsa-miR-3714, hsa-miR-371a-5p, hsa-miR-371b-5p, hsa-miR-372-3p, hsa-miR-372-5p, hsa-miR-373-3p, hsa-miR-373-5p, hsa-miR-374a-5p, hsa-miR-374b-5p, hsa-miR-375-3p, hsa-miR-377-3p, hsa-miR-377-5p, hsa-miR-378a-5p, hsa-miR-379-3p, hsa-miR-381-3p, hsa-miR-382-5p, hsa-miR-383-3p,
hsa-miR-3909, hsa-miR-3910, hsa-miR-3913-5p, hsa-miR-3919, hsa-miR-3926, hsa-miR-3927-3p, hsa-miR-3929, hsa-miR-3934-5p, hsa-miR-3941, hsa-miR-3942-3p, hsa-miR-3972, hsa-miR-410-3p, hsa-miR-411-5p, hsa-miR-423-5p, hsa-miR-4257, hsa-miR-4279, hsa-miR-4282, hsa-miR-4289, hsa-miR-4292, hsa-miR-4295, hsa-miR-4302, hsa-miR-4306, hsa-miR-4310, hsa-miR-4316, hsa-miR-4324,
hsa-miR-433-5p, hsa-miR-4330, hsa-miR-4425, hsa-miR-4433a-3p, hsa-miR-4435, hsa-miR-4436b-3p, hsa-miR-4438, hsa-miR-4439, hsa-miR-4450, hsa-miR-4458, hsa-miR-4469, hsa-miR-4470, hsa-miR-4471, hsa-miR-4475, hsa-miR-4476, hsa-miR-4478, hsa-miR-4482-3p, hsa-miR-4483, hsa-miR-4494, hsa-miR-449c-5p, hsa-miR-4500, hsa-miR-450a-1-3p, hsa-miR-450b-3p, hsa-miR-4510, hsa-miR-4513,
hsa-miR-4514, hsa-miR-4526, hsa-miR-4531, hsa-miR-4534, hsa-miR-454-3p, hsa-miR-4632-5p, hsa-miR-4635, hsa-miR-4639-5p, hsa-miR-4644, hsa-miR-4645-3p, hsa-miR-4645-5p, hsa-miR-4663, hsa-miR-4666b, hsa-miR-4667-3p, hsa-miR-4667-5p, hsa-miR-4673, hsa-miR-4677-3p, hsa-miR-4685-5p, hsa-miR-4686, hsa-miR-4690-3p, hsa-miR-4692, hsa-miR-4693-3p, hsa-miR-4696, hsa-miR-4697-3p, hsa-miR-4700-5p,
hsa-miR-4701-5p, hsa-miR-4709-5p, hsa-miR-4710, hsa-miR-4713-5p, hsa-miR-4722-3p, hsa-miR-4722-5p, hsa-miR-4723-3p, hsa-miR-4728-5p, hsa-miR-4735-3p, hsa-miR-4735-5p, hsa-miR-4736, hsa-miR-4742-3p, hsa-miR-4755-3p, hsa-miR-4761-5p, hsa-miR-4763-3p, hsa-miR-4763-5p, hsa-miR-4768-3p, hsa-miR-4775, hsa-miR-4778-5p, hsa-miR-4786-5p, hsa-miR-4789-3p, hsa-miR-4790-3p, hsa-miR-4795-3p, hsa-miR-4795-5p, hsa-miR-4796-3p,
hsa-miR-4797-5p, hsa-miR-483-3p, hsa-miR-483-5p, hsa-miR-485-5p, hsa-miR-491-3p, hsa-miR-491-5p, hsa-miR-493-3p, hsa-miR-498-5p, hsa-miR-499b-5p, hsa-miR-5006-5p, hsa-miR-5008-5p, hsa-miR-5009-3p, hsa-miR-5011-5p, hsa-miR-505-5p, hsa-miR-508-5p, hsa-miR-5089-5p, hsa-miR-5100, hsa-miR-511-3p, hsa-miR-513a-3p, hsa-miR-513a-5p, hsa-miR-513c-3p, hsa-miR-516a-3p, hsa-miR-516b-3p, hsa-miR-5187-3p, hsa-miR-5192,
hsa-miR-5197-3p, hsa-miR-5197-5p, hsa-miR-519a-3p, hsa-miR-519b-3p, hsa-miR-519c-3p, hsa-miR-519d-3p, hsa-miR-520a-3p, hsa-miR-520b-3p, hsa-miR-520c-3p, hsa-miR-520d-3p, hsa-miR-520e-3p, hsa-miR-526b-3p, hsa-miR-532-3p, hsa-miR-539-5p, hsa-miR-542-3p, hsa-miR-544b, hsa-miR-548a-3p, hsa-miR-548a-5p, hsa-miR-548ab, hsa-miR-548ac, hsa-miR-548ad-5p, hsa-miR-548ae-5p, hsa-miR-548ah-5p, hsa-miR-548ak, hsa-miR-548am-5p,
hsa-miR-548ap-5p, hsa-miR-548aq-5p, hsa-miR-548ar-3p, hsa-miR-548ar-5p, hsa-miR-548as-5p, hsa-miR-548au-5p, hsa-miR-548av-3p, hsa-miR-548ay-5p, hsa-miR-548az-3p, hsa-miR-548b-5p, hsa-miR-548bb-3p, hsa-miR-548bb-5p, hsa-miR-548c-3p, hsa-miR-548c-5p, hsa-miR-548d-3p, hsa-miR-548d-5p, hsa-miR-548e-3p, hsa-miR-548f-3p, hsa-miR-548h-3p, hsa-miR-548h-5p, hsa-miR-548i, hsa-miR-548j-5p, hsa-miR-548n, hsa-miR-548o-5p, hsa-miR-548s,
hsa-miR-548u, hsa-miR-548w, hsa-miR-548y, hsa-miR-548z, hsa-miR-550a-3-5p, hsa-miR-550a-5p, hsa-miR-5580-3p, hsa-miR-5581-3p, hsa-miR-5587-5p, hsa-miR-5589-3p, hsa-miR-559, hsa-miR-5680, hsa-miR-5685, hsa-miR-569, hsa-miR-5691, hsa-miR-5692a, hsa-miR-5692b, hsa-miR-5692c, hsa-miR-5701, hsa-miR-573, hsa-miR-580-5p, hsa-miR-583, hsa-miR-588, hsa-miR-590-3p, hsa-miR-595,
hsa-miR-601, hsa-miR-603, hsa-miR-6077, hsa-miR-6083, hsa-miR-6086, hsa-miR-6089, hsa-miR-6124, hsa-miR-6127, hsa-miR-6129, hsa-miR-6130, hsa-miR-6133, hsa-miR-616-5p, hsa-miR-619-5p, hsa-miR-620, hsa-miR-624-3p, hsa-miR-640, hsa-miR-641, hsa-miR-642a-5p, hsa-miR-6504-3p, hsa-miR-6505-3p, hsa-miR-6511a-5p, hsa-miR-6513-5p, hsa-miR-6514-3p, hsa-miR-655-5p, hsa-miR-657,
hsa-miR-661, hsa-miR-665, hsa-miR-671-5p, hsa-miR-6715b-3p, hsa-miR-6719-3p, hsa-miR-6721-5p, hsa-miR-6727-3p, hsa-miR-6728-5p, hsa-miR-6730-3p, hsa-miR-6733-3p, hsa-miR-6734-5p, hsa-miR-6735-5p, hsa-miR-6747-3p, hsa-miR-6751-3p, hsa-miR-6753-3p, hsa-miR-6761-5p, hsa-miR-6763-5p, hsa-miR-6767-5p, hsa-miR-6769b-3p, hsa-miR-6778-3p, hsa-miR-6779-3p, hsa-miR-6779-5p, hsa-miR-6780a-5p, hsa-miR-6783-5p, hsa-miR-6785-5p,
hsa-miR-6788-5p, hsa-miR-6790-3p, hsa-miR-6791-5p, hsa-miR-6797-5p, hsa-miR-6799-5p, hsa-miR-6801-5p, hsa-miR-6804-5p, hsa-miR-6805-3p, hsa-miR-6807-5p, hsa-miR-6808-5p, hsa-miR-6811-3p, hsa-miR-6814-5p, hsa-miR-6821-3p, hsa-miR-6823-5p, hsa-miR-6825-5p, hsa-miR-6831-3p, hsa-miR-6831-5p, hsa-miR-6832-5p, hsa-miR-6834-5p, hsa-miR-6835-3p, hsa-miR-6837-5p, hsa-miR-6840-3p, hsa-miR-6843-3p, hsa-miR-6847-3p, hsa-miR-6847-5p,
hsa-miR-6848-3p, hsa-miR-6849-3p, hsa-miR-6851-5p, hsa-miR-6852-3p, hsa-miR-6852-5p, hsa-miR-6853-3p, hsa-miR-6854-5p, hsa-miR-6855-3p, hsa-miR-6856-3p, hsa-miR-6857-3p, hsa-miR-6857-5p, hsa-miR-6864-3p, hsa-miR-6872-3p, hsa-miR-6875-3p, hsa-miR-6876-5p, hsa-miR-6879-5p, hsa-miR-6880-5p, hsa-miR-6882-3p, hsa-miR-6883-5p, hsa-miR-6884-5p, hsa-miR-6892-3p, hsa-miR-6893-5p, hsa-miR-6894-3p, hsa-miR-6894-5p, hsa-miR-7-5p,
hsa-miR-7106-5p, hsa-miR-7107-3p, hsa-miR-7107-5p, hsa-miR-7111-3p, hsa-miR-7113-5p, hsa-miR-7150, hsa-miR-7151-3p, hsa-miR-7153-3p, hsa-miR-7157-5p, hsa-miR-7161-5p, hsa-miR-7162-5p, hsa-miR-759, hsa-miR-764, hsa-miR-769-3p, hsa-miR-769-5p, hsa-miR-7705, hsa-miR-7843-5p, hsa-miR-7852-3p, hsa-miR-7854-3p, hsa-miR-7974, hsa-miR-7977, hsa-miR-8059, hsa-miR-8071, hsa-miR-8082, hsa-miR-8089,
hsa-miR-8485, hsa-miR-873-5p, hsa-miR-887-5p, hsa-miR-92a-2-5p, hsa-miR-92a-3p, hsa-miR-92b-3p, hsa-miR-93-3p, hsa-miR-93-5p, hsa-miR-940, hsa-miR-941, hsa-miR-98-5p

microRNA set: cullin family protein binding (GO:0097602)
